mitochondrial complex III deficiency nuclear type 1
Saccharomyces cerevisiae S288C, Alliance of Genome Resources disease annotations

A mitochondrial complex III deficiency characterized by onset at birth of lactic acidosis, hypotonia, hypoglycemia, failure to thrive, encephalopathy, and delayed psychomotor development and that has material basis in homozygous or compound heterozygous mutation in the nuclear-encoded BCS1L gene on chromosome 2q35.

Identifier: DOID:0080111
Synonyms: MC3DN1
Parent terms: is a mitochondrial complex III deficiency
Evidence codes: IEA electronic annotation; IMP mutant phenotype; ISS sequence or structural similarity

Associated genes (1):
- BCS1 (bifunctional AAA family ATPase chaperone/translocase BCS1): implicated, IMP PMID:28888990; IMP PMID:40332224; ISS based on BCS1L (Hsa) PMID:17403714; 3 more | implicated via orthology, IEA based on BCS1L (Hsa), Bcs1 (Dme), Bcs1l (Mmu)
